# Alcoholic Intoxication, Chronic

Organism: Homo sapiens
Source: DisGeNET, all sources
Class: Mental or Behavioral Dysfunction

Score 0.3 or more (286):
ADH1B, ADH1C, ALDH2, GABRA2, HTR2A, CYP2E1, NPY, OPRM1, PDYN, SLC6A4, SNCA, CHRNA5, GABBR1, TACR1, TAS2R38, CCKAR, CHRNA3, GABRG2, NPY2R, SLC29A1, GGT1, SHBG, TACR3, ADH4, FTO,
CTNNA2, KIAA0040, PKNOX2, SERINC2, KCNJ6, THSD7B, LINC02694, BDNF, CHRM2, COMT, CRHR1, DBH, DRD2, DRD3, DRD4, HTR1B, MAOA, OPRK1, POMC, SLC6A3, AKR1A1, ANKK1, ALDH1A1, CRH, MAOB,
GRIN2B, CNR1, ADH7, HTR1A, HTR2C, MTHFR, TH, TPH1, GAD1, GATA4, NFKB1, TRH, APOE, CCK, GABRA1, GABRA6, GABRB1, GABRB3, GRIN2A, HTR3A, IL6, OPRL1, MPDZ, ADH1A, ADH5,
ARSA, CHRNA4, CHRNB4, DRD1, GABRG1, GAD2, GH1, GLUL, GRIN1, GRM8, HNMT, HTR7, IL1B, IL1RN, IL10, LEP, MMP9, NTRK2, NR4A2, OPRD1, SLC6A2, HTR3B, CLOCK, GAL, SGIP1,
ABO, ADRA2A, CAT, CDH11, CDH13, CHRNB3, CREB1, CRHBP, ACE, FYN, GABRB2, GABRG3, GRIK1, GRIK3, GRM1, HMGB1, IL1A, IL1R1, NTSR1, OXT, SLC1A2, SLC18A2, SNRNP70, SRD5A1, TAC1,
TKT, TP53, PTP4A1, AKR1C3, SGCE, PHF3, CNTNAP2, DKK2, TTC12, SDHAF3, ZNF699, NAT1, ADCY7, ADH6, ALDH3B2, ALK, AR, ASTN1, CALCA, CAMK4, CAMK2A, CDH12, CDH15, AKR1C4, CNR2,
CYP2A13, DPYSL2, DUSP8, EPHX1, FABP2, PTK2B, GABRA5, GABRR1, GABRR2, GALR1, GAP43, GAPDH, GHSR, GLI2, GNB3, GRM2, GRM3, GRM7, GSTM1, HLA-DRA, CXCL8, KPNA3, MOBP, MOG, NCAM1,
NEUROD2, NQO2, NPY5R, NRDC, NTS, PENK, PIK3R1, RFX4, RGS4, SAT1, SLC6A1, SLC6A9, SRD5A2, TFAP2B, XRCC5, LRP8, GHS, KLF11, GALR3, GALR2, PER3, SEMA5A, SLC6A5, NRXN3, HOMER1,
CARTPT, HERPUD1, SIGMAR1, TESK2, C1D, PDE10A, LILRA1, MGLL, ZCCHC14, KANK1, ARC, TIPARP, SLC17A5, AGO1, AGO2, CNTN6, SLCO3A1, GEMIN4, TAS2R16, IPO11, PCDH12, SPG21, CYTL1, UBAP2, ANKRD7,
DSCAML1, NLGN4X, HAMP, NKAIN1, DTNBP1, STON2, GOLM2, OSBPL5, CNTN4, NKAIN2, THEMIS, ADCY5, BHMT, CARS1, CDH5, CDH8, CDH9, CDH10, CDH18, CFTR, CYP2B6, ECHS1, EGF, EGFR, EP300,
EPHA8, FKBP5, FOLR1, FSHB, GFAP, HDAC2, IL17A, LHB, MBP, MMP2, NAP1L4, SLC67A1, PDE4B, RASGRF2, REN, RFC1, TF, PHLDA2, VWF, GGH, TBX19, BAG3, ST18, GPHN, RACK1,
CDK20, TAGLN3, NMUR2, PCDH10, ANAPC1, PPP1R1B, SLC46A1, NPSR1, MIR382, NPS, SNORA54

Score 0.1 to 0.3 (66):
- AVPR1B (arginine vasopressin receptor 1B)
- BRAP (BRCA1 associated protein)
- RARA (retinoic acid receptor alpha)
- STAT3 (signal transducer and activator of transcription 3)
- SEMA3A (semaphorin 3A)
- UTP20 (UTP20 small subunit processome component)
- ARL15 (ARF like GTPase 15)
- MREG (melanoregulin)
- PECR (peroxisomal trans-2-enoyl-CoA reductase)
- ANKS1B (ankyrin repeat and sterile alpha motif domain containing 1B)
- LHPP (phospholysine phosphohistidine inorganic pyrophosphate phosphatase)
- AGBL4 (AGBL carboxypeptidase 4)
- RHOG (ras homolog family member G)
- AVP (arginine vasopressin)
- ESRRG (estrogen related receptor gamma)
- GCKR (glucokinase regulator)
- GRK5 (G protein-coupled receptor kinase 5)
- GSS (glutathione synthetase)
- LYZ (lysozyme)
- MAP3K4 (mitogen-activated protein kinase kinase kinase 4)
- MICB (MHC class I polypeptide-related sequence B)
- NPM1 (nucleophosmin 1)
- NUMA1 (nuclear mitotic apparatus protein 1)
- PML (PML nuclear body scaffold)
- PRKAR1A (protein kinase cAMP-dependent type I regulatory subunit alpha)
- SLC6A6 (solute carrier family 6 member 6)
- STAT5B (signal transducer and activator of transcription 5B)
- ZBTB16 (zinc finger and BTB domain containing 16)
- NRXN1 (neurexin 1)
- MBNL2 (muscleblind like splicing regulator 2)
- STAG3 (STAG3 cohesin complex component)
- KLF12 (KLF transcription factor 12)
- IGSF9B (immunoglobulin superfamily member 9B)
- NCOA6 (nuclear receptor coactivator 6)
- PLCL2 (phospholipase C like 2)
- PPP1R16B (protein phosphatase 1 regulatory subunit 16B)
- TRPC4AP (transient receptor potential cation channel subfamily C member 4 associated protein)
- FAM162A (family with sequence similarity 162 member A)
- NSG1 (neuronal vesicle trafficking associated 1)
- HAPSTR1 (HUWE1 associated protein modifying stress responses)
- BCOR (BCL6 corepressor)
- TMEM260 (transmembrane protein 260)
- RHBDL2 (rhomboid like 2)
- SETD5 (SET domain containing 5)
- PLGRKT (plasminogen receptor with a C-terminal lysine)
- FSTL5 (follistatin like 5)
- SLC39A8 (solute carrier family 39 member 8)
- NABP1 (nucleic acid binding protein 1)
- TBL1XR1 (TBL1X/Y related 1)
- CSRNP3 (cysteine and serine rich nuclear protein 3)
- FIP1L1 (factor interacting with PAPOLA and CPSF1)
- STK40 (serine/threonine kinase 40)
- NCALD (neurocalcin delta)
- ADAMTSL1 (ADAMTS like 1)
- C15orf32 (chromosome 15 putative open reading frame 32)
- IGSF22 (immunoglobulin superfamily member 22)
- IRF2BP2 (interferon regulatory factor 2 binding protein 2)
- C1orf220 (chromosome 1 putative open reading frame 220)
- CCSER1 (coiled-coil serine rich protein 1)
- STX18-AS1 (STX18 antisense RNA 1 (head to head))
- LINC02268 (long independently transcribed non-coding RNA 2268)
- LINC01818 (long independently transcribed non-coding RNA 1818)
- LINC02661 (long independently transcribed non-coding RNA 2661)
- RN7SL697P (RNA, 7SL, cytoplasmic 697, pseudogene)
- AOX3P (aldehyde oxidase 3, pseudogene)
- AOX3P-AOX2P (AOX3P-AOX2P readthrough, transcribed pseudogene)

Score below 0.1, mostly text-mined (225):
GRM5, ALLC, DDX53, LINC02210-CRHR1, LOC110806262, PRL, TSPO, SAGE1, FAAH, FLNA, GLP1R, GYPA, GYPB, GYPE, TPH2, OR2AG1, APRT, CCKBR, CYP2A6, F9, NGF, PER1, CFP, PNOC, PPARA,
PTCH1, RET, SMARCA1, SMPD1, TDO2, TLR4, PRDM2, CCDC6, PER2, KL, ADIPOQ, MIR21, ABAT, ADA, ADCY1, ADCY9, ADCYAP1, AP2B1, AGER, AGT, ALDH1B1, AIRE, BMAL1, OPN1SW, DST,
BRCA1, DAGLA, CACNA1C, CD36, CD40, CDK5, CHM, CHRM5, CHRNB1, COL6A3, CRP, CYP3A5, CYP19A1, DBI, DNASE1L3, ATN1, EDNRB, ELK3, DMTN, EPO, ESR1, F2, FAT1, FGF2, FN1,
GCG, GDNF, GM2A, GPT, GRIN2C, NR3C1, GSK3B, GSR, GSTT1, GUSB, HARS1, HCRTR1, HTT, HHEX, HLA-B, HP, HRAS, HSD11B2, HSPG2, HTR1E, IL12B, IL16, IMPA1, KCNK3, KCNN3,
ABLIM1, LOX, MARK1, MC4R, MEF2C, MFAP1, MYC, MYT1, NF1, NF2, NGFR, NOS3, NPY1R, NRGN, NUCB2, OXTR, PC, PDE4A, PDGFRB, PECAM1, PGC, PHEX, PIK3CA, PIK3CB, PIK3CD,
PIK3CG, PLG, PPARD, PPARG, PPAT, MAPK8, PTPN11, BRD2, RNU1-4, RXRB, SORT1, SRSF5, SLC1A3, SMS, SST, SYN2, TAT, TFF3, TGFB1, THOP1, THRA, TIMP1, TNF, TYR, UMOD,
XRCC4, ST8SIA4, IL18R1, ARHGEF7, NOL3, HGS, DLGAP2, PPIG, HDAC6, EBI3, DHRS9, ARFGEF2, PDLIM5, PPARGC1A, PRSS21, RAB40B, SPACA9, SCN11A, KDM6B, HEY2, RBFOX2, TFIP11, AUTS2, SALL3, HPGDS,
HDGFL3, ASCC1, HERC5, GDAP1, ACSS2, NPDC1, KCNK13, RETN, SLC17A6, NLN, PCDH19, CPNE5, DCLRE1C, EFHD2, OPA3, EFHC2, PNPLA3, SLC19A3, NPL, PARP9, EBPL, WDR20, OPN4, PLCD3, NLRP3,
MRGPRF, CNIH3, TMEM161B, ZNF366, H19, BTBD8, EYS, MIR126, MIR141, MIR155, MIR183, MIR19A, MDD1, MDD2, LINC00273, GGTLC5P, GGTLC3, GGT2P, GGTLC4P, MIR4456, SKAP1-AS2, RN7SL263P, STIN2-VNTR, LOC111216288, H3P40

UMLS: C0001973
